# ZNF343 (zinc finger protein 343)

Organism: Homo sapiens
Source: ChEA3 tissue library, fibroblast
Content: genes co-expressed with the factor in samples of this tissue

Co-expressed genes (300):
RP11-3M1.3, FAM178B, RP11-459D20.1, EIF4BP9, CTAGE7P, THEMIS, ZPLD1, RP11-1394O16.1, RP4-673D20.6, CTC-470E21.1, RP11-685B14.3, RP11-680E19.1, CTD-2206N4.4, DNAH10OS, AP000350.6, MYOM1, CDRT4, S100Z, MED28P2, ZNF716, AKR1B10P1, CYCSP35, CACYBPP3, AC009784.4, RPL21P120,
TNFRSF9, AE000660.4, RP11-644F5.17, RP11-455B2.9, CYCSP30, RP11-804M7.2, GAPDHP62, FKBP4P7, MTND3P2, ARL2BPP1, IRX1P1, RP11-313E19.1, OR2F2, CCDC38, TRIM56, CFAP107, MTND4P30, RP11-350E12.4, CTD-3092A11.3, ZNF807P, RP11-710E1.1, CH17-60O17.11, IGHVII-44-2D, ZNF491, DOC2B,
RP1-283E3.4, BCRP6, GARNL3, ZSCAN4, CTC-232P5.4, RP11-180P8.5, CCDC158, STK33P1, PHB1P15, RP11-551L14.4, RP11-12A2.1, MYADML, RPL21P3, PLIN4, CSF3R, LONRF2, TEX11, RP11-426K3.1, DNM1P46, EIF1P5, FITM2, C5orf47, CLCNKB, RP11-651P23.4, CTD-2245F17.3,
SLC27A5, ACOX2, AC005176.2, ODAPH, HEATR3, U82695.9, GCM2, PDCD6IPP2, ABCG5, PMPCA, HMGB3P4, CTB-152G17.4, SULT2A1, NSMCE1, TMC4, AC109486.1, RP11-615J4.4, SLC35D1, TLR5, SPATA21, IHO1, RP11-568K15.1, NSUN3, PCF11, KCNE3,
RP11-430A19.2, RPS3AP24, AL354828.2, PIGR, MTCO3P9, AP006285.1, AP006285.2, CCDC180, DGKA, DAND5, LTB4R2, TGIF2P1, SLC36A3, NAIF1, TPI1P2, RP11-673D15.7, TMPRSS4, ZNF74, GXYLT2, RP11-169L17.3, DRC5, TMEM213, NDUFA7, LRP2BP, BCORP1,
GPR135, SLC4A8, UHRF2P1, BCAS2P3, PPP1R14D, DYDC1, AC090453.1, BLOC1S3, SCARF1, ADAM1B, SLC13A4, EXD3, ARHGEF38, ZNF430, DCX, RP11-320L11.2, PAEP, RHOG, NPY1R, OLAH, HACE1, ZSCAN20, DRC3, CYP1A2, ANKRD28,
RP11-455G16.1, RYK, EI24, RP11-142L1.3, MRI1, HMGN1P30, DNAJC16, QPCTL, SPDYE9, RP11-767N6.2, HSP90AB7P, DSTNP1, HMGN2P36, C5AR2, RP11-691N7.6, MALT1, RUNDC3A, RP11-687F6.4, DMC1, RP11-14K2.1, KLB, REC114, CPNE5, GTPBP10, GRM3,
RBM23, RP4-800M22.2, ELF3, CYP8B1, LASP1NB, THOC5, RP11-459D22.1, RP11-500G9.1, TBC1D3F, DNAH7, RPL7P33, MED28P8, AC073065.3, SPDYE11, TSEN2, XPNPEP3, TMEM51, MTERF4, AC110299.5, SLCO2B1, OR8B5P, FLJ42102, RP11-312B8.2, FBXL18, EFCAB11,
ZNF284, HNRNPA3P5, USP30, FAM153CP, TFAP2E, UBE2V1P9, ZFP92, SLC35E2A, SAMD8, RPL23AP27, SCIMP, RP4-701O16.5, RP11-861L17.2, ZNF684, SH2D1A, TCAF2P1, CCDC198, AGMAT, PAK5, CIBAR1P2, OR51C1, CASP6, IZUMO1, YPEL2, SIRPB2,
AC007325.1, SPATS2, CDH7, OR52K3P, CTC-539A10.7, FUT2, DACT3, UBBP2, ARHGEF15, PRKN, GRHL2, NPAP1P3, SAG, BCO2, FUT6, FADS6, RP11-1365D11.1, EMC3-AS1, ALDH8A1, RP11-203F10.6, TASL, ZNF570, KIAA0586, ZNF835, MAP2K6,
HOOK2, IZUMO2, CELP, USP9YP3, NMUR1, ITCH, RP11-27M5.1, ELAVL3, PTGR2, RP11-648O15.1, ALDH16A1, CTD-2547L16.3, OTUD6A, PCDHA9, RP11-111F16.2, RP5-1057J7.1, RPL5P18, RBM43, RP11-33B1.1, ELL2, RP11-23J18.1, CEACAMP10, LRRC19, ZNF443, RICTOR,
SNRPGP3, AL353898.1, UBTFL9, CYP3A43, CATSPERG, AC009302.2, AC138517.6, KLHL8, ZNF283, MAU2, ZFP90, LAMP3, RPL23AP11, NICN1, ELOCP33, SLN, DCAF16, CCDC142, SYK, ZNF567, RP11-348A7.1, BCLAF3, SLC68A1, HMGB1P27, BNC2
